Rag2 (recombination activating gene 2) (part 2 of 4)
Mus musculus, TFLink, small- and large-scale evidence

Targets, continued:
Efcab3, Efcab7, Efcab8, Efcab9, Efemp2, Efhb, Efhc1, Efhd2, Efl1, Efna1, Efna2, Efna3, Efna4, Efna5, Efnb1, Efnb2, Efr3a, Efr3b, Eftud2, Egf, Egfl6, Egfl7, Egln1, Egln2, Egln3,
Egr1, Egr2, Egr3, Ehbp1, Ehbp1l1, Ehd1, Ehd2, Ehd3, Ehd4, Ehhadh, Ehmt1, Ehmt2, Ei24, Eid1, Eid2, Eif1, Eif1a, Eif1ad, Eif1ax, Eif1b, Eif2a, Eif2ak1, Eif2ak2, Eif2ak3, Eif2ak4,
Eif2b1, Eif2b2, Eif2b3, Eif2b4, Eif2b5, Eif2d, Eif2s1, Eif2s2, Eif2s3x, Eif2s3y, Eif3a, Eif3b, Eif3c, Eif3d, Eif3e, Eif3f, Eif3g, Eif3h, Eif3i, Eif3j1, Eif3k, Eif3l, Eif3m, Eif4a1, Eif4a2,
Eif4a3, Eif4b, Eif4e, Eif4e2, Eif4e3, Eif4ebp1, Eif4ebp2, Eif4enif1, Eif4g1, Eif4g2, Eif4g3, Eif4h, Eif5, Eif5a, Eif5a2, Eif5b, Eif6, Eipr1, Elac1, Elac2, Elapor1, Elapor2, Elavl1, Elavl3, Elavl4,
Elf1, Elf2, Elf4, Elf5, Elfn1, Elk1, Elk3, Elk4, Ell, Ell2, Ell3, Elmo1, Elmo2, Elmo3, Elmod2, Elmod3, Eloa, Elob, Eloc, Elof1, Elovl1, Elovl2, Elovl4, Elovl5, Elovl6,
Elovl7, Elp1, Elp2, Elp3, Elp4, Elp5, Elp6, Emb, Emc1, Emc10, Emc2, Emc3, Emc4, Emc6, Emc7, Emc8, Emc9, Emd, Eme1, Eme2, Emg1, Emid1, Emilin1, Emilin2, Eml1,
Eml2, Eml3, Eml4, Eml5, Eml6, Emp3, Emsy, Enah, Enc1, Endod1, Endog, Endou, Endov, Eng, Engase, Enho, Enkd1, Enkur, Eno1, Eno2, Eno4, Enoph1, Enox2, Enpep, Enpp1,
Enpp4, Enpp5, Ensa, Entpd1, Entpd5, Entpd6, Entpd7, Entr1, Entrep2, Entrep3, Eny2, Eogt, Eomes, Ep300, Ep400, Epas1, Epb41, Epb41l1, Epb41l2, Epb41l4a, Epb41l4b, Epb41l5, Epc1, Epc2, Epdr1,
Epg5, Epha1, Epha2, Epha7, Ephb1, Ephb2, Ephb3, Ephb6, Ephx2, Ephx4, Epm2a, Epm2aip1, Epn1, Epn2, Epo, Epop, Eprs1, Eps15, Eps15l1, Eps8, Eps8l2, Epsti1, Eral1, Erap1, Erbb2,
Erbb3, Erbin, Erc1, Ercc1, Ercc2, Ercc3, Ercc4, Ercc5, Ercc6l, Ercc6l2, Ercc8, Erfe, Erg, Erg28, Ergic1, Ergic2, Ergic3, Erh, Eri1, Eri2, Eri3, Erich1, Erich3, Erlec1, Erlin1,
Erlin2, Erln, Ermap, Ermp1, Ern1, Ero1a, Ero1b, Erp29, Erp44, Errfi1, Esam, Esco1, Esco2, Esd, Esf1, Esm1, Espl1, Espn, Esr1, Esr2, Esrp1, Esrp2, Esrra, Ess2, Esyt1,
Esyt2, Etaa1, Etf1, Etfa, Etfb, Etfbkmt, Etfdh, Etfrf1, Ethe1, Etnk1, Etnk2, Ets1, Ets2, Etv1, Etv3, Etv4, Etv5, Etv6, Eva1b, Eva1c, Evi2a, Evi2b, Evi5, Evi5l, Evl,
Evpl, Ewsr1, Exd1, Exd2, Exo1, Exo5, Exoc1, Exoc2, Exoc3, Exoc3l, Exoc3l4, Exoc4, Exoc5, Exoc6, Exoc6b, Exoc7, Exoc8, Exog, Exosc1, Exosc10, Exosc2, Exosc3, Exosc4, Exosc5, Exosc7,
Exosc8, Exosc9, Ext1, Ext2, Extl1, Extl2, Extl3, Eya1, Eya2, Eya3, Ezh1, Ezh2, Ezr, F11r, F13a1, F2r, F2rl3, F3, F8, F8a, F9, Faah, Faap100, Faap20, Faap24,
Fabp5, Fadd, Fads1, Fads2, Fads6, Faf1, Faf2, Fah, Fahd1, Fahd2a, Faim, Fam107b, Fam110a, Fam110b, Fam111a, Fam114a1, Fam114a2, Fam117a, Fam117b, Fam120a, Fam120b, Fam120c, Fam124a, Fam131a, Fam131b,
Fam133b, Fam135a, Fam13a, Fam13b, Fam149b, Fam151b, Fam161a, Fam161b, Fam162a, Fam163b, Fam167a, Fam167b, Fam168a, Fam168b, Fam169a, Fam169b, Fam171a1, Fam171a2, Fam171b, Fam174a, Fam174b, Fam174c, Fam184a, Fam185a, Fam193a,
Fam193b, Fam199x, Fam20b, Fam216a, Fam219a, Fam219b, Fam220a, Fam221a, Fam221b, Fam222a, Fam222b, Fam227a, Fam227b, Fam228b, Fam229b, Fam234a, Fam234b, Fam241a, Fam241b, Fam32a, Fam3a, Fam3c, Fam43a, Fam50a, Fam53a,
Fam53b, Fam53c, Fam72a, Fam76a, Fam76b, Fam78a, Fam78b, Fam89a, Fam89b, Fam8a1, Fam90a1b, Fam91a1, Fam98a, Fam98b, Fam98c, Fan1, Fanca, Fancb, Fancc, Fancd2, Fance, Fancf, Fancg, Fanci, Fancl,
Fancm, Fank1, Far1, Farp1, Farp2, Fars2, Farsa, Farsb, Fas, Fasl, Fasn, Fastk, Fastkd1, Fastkd2, Fastkd3, Fastkd5, Fat1, Fat4, Fau, Faxc, Fbf1, Fbh1, Fbl, Fbln1, Fbln2,
Fbp1, Fbrsl1, Fbxl12, Fbxl13, Fbxl14, Fbxl15, Fbxl16, Fbxl17, Fbxl18, Fbxl19, Fbxl2, Fbxl20, Fbxl21, Fbxl3, Fbxl4, Fbxl5, Fbxl6, Fbxl8, Fbxl9, Fbxo10, Fbxo11, Fbxo17, Fbxo2, Fbxo21, Fbxo22,
Fbxo24, Fbxo25, Fbxo27, Fbxo28, Fbxo3, Fbxo30, Fbxo31, Fbxo32, Fbxo33, Fbxo34, Fbxo36, Fbxo38, Fbxo4, Fbxo42, Fbxo43, Fbxo44, Fbxo45, Fbxo46, Fbxo47, Fbxo48, Fbxo5, Fbxo6, Fbxo7, Fbxo8, Fbxo9,
Fbxw10, Fbxw11, Fbxw17, Fbxw2, Fbxw4, Fbxw5, Fbxw7, Fbxw8, Fbxw9, Fcf1, Fcgr2b, Fcho1, Fcho2, Fchsd1, Fchsd2, Fcmr, Fcor, Fcrl1, Fcrl6, Fcrla, Fcsk, Fdft1, Fdps, Fdx1, Fdx2,
Fdxacb1, Fdxr, Fech, Fem1a, Fem1b, Fem1c, Fen1, Fermt3, Ferry3, Fes, Fez2, Ffar2, Fgd1, Fgd2, Fgd3, Fgd4, Fgd5, Fgd6, Fgf11, Fgf13, Fgf15, Fgf18, Fgf20, Fgf9, Fgfbp3,
Fgfr1, Fgfr1op2, Fgfr2, Fgfr3, Fgfrl1, Fggy, Fgl2, Fgr, Fh1, Fhad1, Fhdc1, Fhip1b, Fhip2a, Fhip2b, Fhit, Fhl1, Fhl3, Fhl4, Fhod1, Fhod3, Fibp, Ficd, Fig4, Fignl1, Filip1,
Filip1l, Fimp1, Fip1l1, Fis1, Fitm2, Fiz1, Fkbp10, Fkbp11, Fkbp15, Fkbp1a, Fkbp1b, Fkbp2, Fkbp3, Fkbp4, Fkbp5, Fkbp7, Fkbp8, Fkbpl, Fkrp, Fktn, Flad1, Flcn, Fli1, Flii, Flna,
Flnb, Flot1, Flot2, Flrt1, Flt3, Flt3l, Flt4, Flvcr1, Flvcr2, Flywch1, Flywch2, Fmc1, Fmn1, Fmn2, Fmnl1, Fmnl2, Fmnl3, Fmo5, Fmr1, Fn3k, Fn3krp, Fnbp1, Fnbp1l, Fnbp4, Fndc1,
Fndc10, Fndc11, Fndc3a, Fndc3b, Fndc3c1, Fndc8, Fnip1, Fnip2, Fnta, Fntb, Focad, Fos, Fosb, Fosl1, Fosl2, Foxa1, Foxa3, Foxc1, Foxc2, Foxd2, Foxf1, Foxh1, Foxj1, Foxj2, Foxj3,
Foxk1, Foxk2, Foxm1, Foxn2, Foxn3, Foxo1, Foxo3, Foxo4, Foxo6, Foxp1, Foxp4, Foxq1, Foxred1, Foxred2, Foxs1, Fpgs, Fpgt, Fra10ac1, Frat1, Frat2, Frg1, Frg2f1, Frmd4a, Frmd4b, Frmd5,
Frmd6, Frmd8, Frmpd1, Frs2, Frs3, Fry, Fryl, Fscn1, Fsd1l, Fsip1, Fst, Fstl1, Fstl3, Fstl4, Fstl5, Fth1, Ftl1, Fto, Ftsj1, Ftsj3, Fubp1, Fubp3, Fuca1, Fuca2, Fundc1,
Fundc2, Fuom, Furin, Fus, Fut10, Fut4, Fut8, Fuz, Fv1, Fxn, Fxr1, Fxr2, Fxyd5, Fxyd6, Fyb1, Fyco1, Fyn, Fyttd1, Fzd3, Fzd4, Fzd5, Fzd6, Fzd7, Fzd9, Fzr1,
G0s2, G2e3, G3bp1, G3bp2, G430095P16Rik, G6pc3, G6pdx, Gaa, Gab1, Gab2, Gab3, Gabarap, Gabarapl1, Gabarapl2, Gabbr1, Gabpa, Gabpb1, Gabpb2, Gabrd, Gabrr2, Gadd45a, Gadd45b, Gadd45g, Gak, Gal,
Galc, Gale, Galk1, Galk2, Galm, Galns, Galnt1, Galnt10, Galnt11, Galnt12, Galnt14, Galnt2, Galnt3, Galnt4, Galnt6, Galnt7, Galr3, Galt, Gamt, Gan, Ganab, Ganc, Gapdh, Gapt, Gapvd1,
Gar1, Garem1, Garem2, Garin1a, Garin3, Garin5a, Garnl3, Garre1, Gars1, Gart, Gas2, Gas2l1, Gas2l3, Gas7, Gask1b, Gata3, Gata3un, Gatad1, Gatad2a, Gatad2b, Gatb, Gatc, Gatd1, Gatd3a, Gatm,
Gba1, Gba2, Gbe1, Gbf1, Gbp11, Gbp2, Gbp4, Gbp5, Gbp6, Gbp7, Gbp8, Gbp9, Gca, Gcat, Gcc1, Gcc2, Gcdh, Gcfc2, Gcgr, Gch1, Gchfr, Gclc, Gclm, Gcn1, Gcnt1,
Gcnt2, Gcnt4, Gcsam, Gcsh, Gda, Gdap2, Gde1, Gdf1, Gdf11, Gdf9, Gdi1, Gdi2, Gdpd1, Gdpd5, Gdpgp1, Gem, Gemin2, Gemin4, Gemin5, Gemin6, Gemin7, Gemin8, Gen1, Get1, Get3,
Get4, Gfap, Gfer, Gfi1b, Gfm1, Gfm2, Gfod1, Gfod2, Gfpt1, Gfpt2, Gfra1, Gfra2, Gfus, Gga1, Gga2, Gga3, Ggact, Ggct, Ggcx, Ggh, Ggn, Ggnbp1, Ggnbp2, Ggps1, Ggt1,
Ggt5, Ggt7, Ggta1, Gh, Ghdc, Ghitm, Ghr, Gid4, Gid8, Gigyf1, Gigyf2, Gimap1, Gimap4, Gimap5, Gimap6, Gimap7, Gimap8, Gimap9, Gin1, Ginm1, Gins1, Gins2, Gins3, Gins4, Gipc1,
Gipc2, Gipc3, Git1, Git2, Gja1, Gja4, Gjc1, Gjc2, Gk, Gk5, Gkap1, Gla, Glb1, Glb1l, Glcci1, Glce, Gle1, Glg1, Gli1, Gli2, Glipr1, Glipr2, Glis2, Glis3, Glmn,
Glmp, Glod4, Glra1, Glrp1, Glrx, Glrx2, Glrx3, Glrx5, Gls, Gls2, Glt28d2, Glt6d2, Glt8d1, Gltp, Glud1, Glul, Glyr1, Gm10160, Gm10190, Gm10300, Gm10306, Gm10382, Gm10384, Gm10392, Gm10549,
Gm10642, Gm10643, Gm10644, Gm10699, Gm10715, Gm10717, Gm10718, Gm10719, Gm10720, Gm10722, Gm10762, Gm10778, Gm10800, Gm10801, Gm10840, Gm10941, Gm10961, Gm10964, Gm11042, Gm11168, Gm11175, Gm11627, Gm11992, Gm12258, Gm13274,
Gm13275, Gm13278, Gm13283, Gm13889, Gm14137, Gm14305, Gm14325, Gm14326, Gm14403, Gm14410, Gm15446, Gm15557, Gm16181, Gm16253, Gm17324, Gm17606, Gm19426, Gm19684, Gm20390, Gm20403, Gm20422, Gm20431, Gm20441, Gm20449, Gm20458,
Gm20479, Gm20503, Gm20517, Gm20518, Gm20521, Gm20532, Gm20604, Gm20661, Gm20695, Gm20696, Gm20708, Gm20715, Gm21738, Gm21969, Gm21974, Gm21981, Gm21985, Gm21992, Gm2237, Gm26566, Gm26596, Gm26620, Gm26920, Gm26938, Gm26965,
Gm27021, Gm27029, Gm28036, Gm28041, Gm28043, Gm28044, Gm28047, Gm28051, Gm28053, Gm28308, Gm28539, Gm28557, Gm28778, Gm29394, Gm29427, Gm29609, Gm2a, Gm3086, Gm3336, Gm3512, Gm3604, Gm3625, Gm37240, Gm3739, Gm37988,
Gm38303, Gm42688, Gm42791, Gm42878, Gm42957, Gm43302, Gm43552, Gm43720, Gm43738, Gm44503, Gm4707, Gm49342, Gm49486, Gm5111, Gm5113, Gm5134, Gm5141, Gm5148, Gm527, Gm5431, Gm5447, Gm5464, Gm5468, Gm5475, Gm5617,
Gm6034, Gm6658, Gm6899, Gm7008, Gm8113, Gm826, Gm8369, Gm9776, Gm9903, Gm9922, Gm9925, Gm9936, Gm9945, Gm9949, Gm9955, Gm9958, Gm9978, Gmcl1, Gmds, Gmeb1, Gmeb2, Gmfb, Gmfg, Gmip, Gmnn,
Gmppa, Gmppb, Gmpr, Gmpr2, Gmps, Gna11, Gna12, Gna13, Gna14, Gna15, Gnai2, Gnai3, Gnao1, Gnaq, Gnas, Gnaz, Gnb1, Gnb1l, Gnb2, Gnb4, Gne, Gng10, Gng12, Gng2, Gng4,
Gng5, Gng7, Gng8, Gngt2, Gnl1, Gnl2, Gnl3, Gnl3l, Gnpat, Gnpda1, Gnpda2, Gnpnat1, Gnptab, Gnptg, Gns, Golga1, Golga2, Golga3, Golga4, Golga5, Golga7, Golgb1, Golim4, Golm1, Golm2,
Golph3, Golph3l, Golt1b, Gon7, Gopc, Gorab, Gorasp2, Gosr1, Gosr2, Got1, Got2, Gp5, Gp6, Gpaa1, Gpalpp1, Gpam, Gpank1, Gpat3, Gpat4, Gpatch1, Gpatch11, Gpatch2, Gpatch2l, Gpatch3, Gpatch4,
Gpatch8, Gpbp1, Gpbp1l1, Gpc1, Gpc2, Gpc5, Gpcpd1, Gpd1l, Gpd2, Gphn, Gphr, Gpi1, Gpkow, Gpld1, Gpm6b, Gpn1, Gpn2, Gpn3, Gpnmb, Gpr107, Gpr108, Gpr12, Gpr132, Gpr135, Gpr137,
Gpr137c, Gpr142, Gpr146, Gpr155, Gpr156, Gpr157, Gpr160, Gpr162, Gpr171, Gpr174, Gpr176, Gpr18, Gpr180, Gpr183, Gpr19, Gpr25, Gpr3, Gpr39, Gpr45, Gpr55, Gpr63, Gpr65, Gpr68, Gpr82, Gpr83,
Gpr85, Gprasp1, Gprasp2, Gprasp3, Gprc5a, Gprc5b, Gprc5c, Gprin1, Gprin3, Gps1, Gps2, Gpsm1, Gpsm2, Gpsm3, Gpt2, Gpx1, Gpx4, Gpx7, Gpx8, Gramd1a, Gramd1b, Gramd2b, Gramd4, Grap, Grb14,
Grb2, Grb7, Grcc10, Greb1, Grhl1, Grhl3, Grhpr, Gria2, Gria3, Grid2ip, Grifin, Grik4, Grik5, Grin1, Grin2c, Grina, Grip1, Gripap1, Grk2, Grk3, Grk4, Grk5, Grk6, Grm4, Grm6,
Grm8, Grn, Grpel1, Grpel2, Grsf1, Grtp1, Grwd1, Gsap, Gsc, Gscdt, Gsdmd, Gsdme, Gse1, Gsg1l, Gsk3a, Gsk3b, Gskip, Gsn, Gspt1, Gsr, Gss, Gsta4, Gstcd, Gstk1, Gstm1,
Gstm4, Gstm5, Gstm7, Gsto1, Gsto2, Gstp1, Gstp3, Gstt1, Gstt2, Gstt3, Gstz1, Gsx1, Gtf2a1, Gtf2a2, Gtf2b, Gtf2e1, Gtf2e2, Gtf2f1, Gtf2f2, Gtf2h1, Gtf2h2, Gtf2h3, Gtf2h4, Gtf2h5, Gtf2i,
Gtf2ird1, Gtf2ird2, Gtf3a, Gtf3c1, Gtf3c2, Gtf3c3, Gtf3c4, Gtf3c5, Gtf3c6, Gtpbp1, Gtpbp10, Gtpbp2, Gtpbp3, Gtpbp4, Gtpbp6, Gtpbp8, Gtse1, Gtsf2, Gucd1, Gucy1a1, Gucy1b1, Guf1, Guk1, Gulo, Gulp1,
Gusb, Gxylt1, Gyg1, Gypa, Gypc, Gys1, Gzf1, Gzma, H13, H1f0, H1f1, H1f10, H1f2, H1f3, H1f4, H1f5, H2-Aa, H2-Ab1, H2-D1, H2-DMa, H2-DMb2, H2-Eb1, H2-Eb2, H2-K1, H2-Oa,
H2-Ob, H2-Q1, H2-Q2, H2-Q4, H2-Q6, H2-Q7, H2-T10, H2-T13, H2-T22, H2-T23, H2-T24, H2-T3, H2-T5, H2ac10, H2ac11, H2ac12, H2ac13, H2ac15, H2ac18, H2ac20, H2ac21, H2ac22, H2ac23, H2ac25, H2ac4,
H2ac6, H2ac7, H2ac8, H2az1, H2az2, H2bc12, H2bc14, H2bc18, H2bc21, H2bc22, H2bc27, H2bc3, H2bc4, H2bc7, H2bc9, H3-3a, H3c1, H3c2, H4c1, H6pd, Haao, Habp4, Hacd1, Hacd2, Hacd3,
Hacd4, Hace1, Hacl1, Hacl2, Hadh, Hadha, Hadhb, Hagh, Haghl, Hap1, Hapln2, Harbi1, Hars1, Hars2, Haspin, Hat1, Haus1, Haus2, Haus3, Haus4, Haus5, Haus6, Haus7, Haus8, Hax1,
Hbb-bs, Hbegf, Hbp1, Hbs1l, Hccs, Hcfc1, Hcfc1r1, Hcfc2, Hcls1, Hcn1, Hcn2, Hcn3, Hcst, Hdac1, Hdac10, Hdac11, Hdac4, Hdac5, Hdac6, Hdac7, Hdac8, Hdac9, Hdc, Hddc2, Hddc3,
Hdgf, Hdgfl2, Hdgfl3, Hdhd2, Hdhd3, Hdhd5, Hdlbp, Heatr1, Heatr3, Heatr5a, Heatr5b, Heatr6, Hebp1, Hebp2, Heca, Hectd1, Hectd2, Hectd3, Hectd4, Hecw2, Heg1, Helb, Hells, Helq, Helz,
Helz2, Hemgn, Hemk1, Hemk2, Henmt1, Hepacam2, Herc1, Herc2, Herc3, Herc4, Herc6, Herpud1, Herpud2, Hes1, Hes5, Hes6, Hexa, Hexb, Hexd, Hexim1, Hexim2, Hey2, Heyl, Hfm1, Hgf,
Hgfac, Hgs, Hgsnat, Hhat, Hhex, Hhip, Hibadh, Hibch, Hic2, Hid1, Hif1a, Hif1an, Hif3a, Higd1a, Higd2a, Hikeshi, Hilpda, Hinfp, Hint1, Hint2, Hint3, Hip1, Hip1r, Hipk1, Hipk2,
Hipk3, Hipk4, Hira, Hirip3, Hist1h2ap, Hivep1, Hivep2, Hivep3, Hjurp, Hk1, Hk2, Hk3, Hlcs, Hlf, Hltf, Hlx, Hmbox1, Hmbs, Hmces, Hmcn1, Hmcn2, Hmg20a, Hmg20b, Hmga1, Hmgb1,
Hmgb2, Hmgb3, Hmgcl, Hmgcll1, Hmgcr, Hmgcs1, Hmgn1, Hmgn2, Hmgn3, Hmgn5, Hmgxb3, Hmgxb4, Hmmr, Hmox1, Hmox2, Hmx2, Hnf1b, Hnrnpa0, Hnrnpa1, Hnrnpa2b1, Hnrnpa3, Hnrnpab, Hnrnpc, Hnrnpd, Hnrnpdl,
Hnrnpf, Hnrnph1, Hnrnph2, Hnrnph3, Hnrnpk, Hnrnpl, Hnrnpll, Hnrnpm, Hnrnpr, Hnrnpu, Hnrnpul1, Hnrnpul2, Hoga1, Homer1, Homer3, Homez, Hook1, Hook2, Hook3, Hoxa1, Hoxa3, Hoxa4, Hoxa7, Hoxa9, Hoxb4,
Hoxb5, Hoxb7, Hp1bp3, Hpca, Hpcal1, Hpdl, Hpf1, Hprt1, Hps1, Hps4, Hps5, Hps6, Hpse, Hras, Hrh2, Hrh3, Hrob, Hs1bp3, Hs2st1, Hs3st1, Hs3st3b1, Hs3st6, Hs6st1, Hsbp1, Hscb,
Hsd11b1, Hsd11b2, Hsd17b10, Hsd17b11, Hsd17b12, Hsd17b13, Hsd17b14, Hsd17b2, Hsd17b4, Hsd17b7, Hsd17b8, Hsd3b7, Hsdl1, Hsdl2, Hsf1, Hsf2, Hsh2d, Hsp90aa1, Hsp90ab1, Hsp90b1, Hspa12a, Hspa12b, Hspa13, Hspa14, Hspa1a,
Hspa1b, Hspa1l, Hspa2, Hspa4, Hspa4l, Hspa5, Hspa8, Hspa9, Hspb6, Hspb9, Hspbap1, Hspbp1, Hspd1, Hspe1, Hspg2, Hsph1, Htatsf1, Htra1, Htra2, Hus1, Huwe1, Hvcn1, Hyal2, Hyal3, Hycc1,
Hycc2, Hyi, Hykk, Hyls1, Hyou1, Hypk, Iah1, Iars1, Iars2, Iba57, Ibtk, Ica1, Ica1l, Icam1, Icam2, Icam5, Ice1, Ice2, Icmt, Icos, Icosl, Id1, Id2, Id3, Idh1,
Idh2, Idh3a, Idh3b, Idh3g, Idi1, Idnk, Ido1, Ido2, Ids, Idua, Ier2, Ier3ip1, Ier5, Ier5l, Iffo1, Iffo2, Ifi203, Ifi206, Ifi209, Ifi213, Ifi214, Ifi27, Ifi27l2a, Ifi30, Ifi35,
Ifi47, Ifih1, Ifit1, Ifit1bl1, Ifit1bl2, Ifit2, Ifit3, Ifit3b, Ifitm10, Ifitm2, Ifitm3, Ifitm6, Ifnar1, Ifnar2, Ifngr1, Ifngr2, Ifnlr1, Ifrd1, Ifrd2, Ift122, Ift140, Ift172, Ift20, Ift22, Ift25,
Ift27, Ift38, Ift43, Ift46, Ift52, Ift54, Ift56, Ift57, Ift70a1, Ift70b, Ift74, Ift80, Ift81, Ift88, Iftap, Igbp1, Igdcc3, Igdcc4, Igf1r, Igf2bp2, Igf2bp3, Igf2r, Igfbp4, Ighd1-1, Ighj1,
Ighj2, Ighj3, Ighj4, Ighm, Ighmbp2, Ighv1-64, Ighv1-67, Ighv1-69, Ighv1-74, Ighv1-78, Ighv1-9, Ighv3-6, Ighv5-2, Ighv8-12, Ighv8-4, Ighv8-5, Igkc, Igkj1, Igkj2, Igkj3, Igkj4, Igkj5, Igkv1-117, Igkv1-122, Igkv1-135,
Igkv10-94, Igkv10-95, Igkv10-96, Igkv11-125, Igkv12-44, Igkv12-46, Igkv12-89, Igkv12-98, Igkv14-111, Igkv14-126, Igkv15-103, Igkv19-93, Igkv2-109, Igkv2-112, Igkv2-137, Igkv3-7, Igkv4-50, Igkv4-53, Igkv4-80, Igkv6-17, Igkv6-32, Igkv7-33, Igkv9-120, Igkv9-123, Igkv9-124,
Iglc1, Iglc2, Iglc3, Iglj1, Iglj3, Iglj3p, Igll1, Iglv1, Iglv3, Igsf10, Igsf11, Igsf3, Igsf6, Igsf8, Igsf9, Igtp, Ik, Ikbip, Ikbkb, Ikbke, Ikbkg, Ikzf2, Ikzf3, Ikzf4, Ikzf5,
Il10ra, Il10rb, Il11ra1, Il12a, Il12b, Il12rb1, Il12rb2, Il15ra, Il16, Il17c, Il17d, Il17ra, Il17rb, Il17rd, Il17re, Il18r1, Il1r2, Il1rap, Il1rl2, Il20ra, Il21r, Il22ra2, Il27ra, Il2ra, Il2rb,
Il2rg, Il34, Il3ra, Il4, Il4i1, Il4ra, Il6ra, Il6st, Il7, Il7r, Il9r, Ilf2, Ilf3, Ilk, Ilkap, Ilrun, Immp1l, Immp2l, Immt, Imp3, Imp4, Impa1, Impa2, Impact, Impdh1,
Impdh2, Ina, Inafm1, Inafm2, Inava, Inca1, Incenp, Inf2, Ing1, Ing2, Ing3, Ing4, Ing5, Inhba, Inhca, Inip, Inka1, Inka2, Ino80, Ino80b, Ino80c, Ino80d, Ino80e, Inpp1, Inpp4a,
Inpp4b, Inpp5a, Inpp5b, Inpp5d, Inpp5e, Inpp5f, Inpp5k, Inppl1, Insig1, Insig2, Insl5, Insr, Ints1, Ints10, Ints11, Ints12, Ints13, Ints14, Ints2, Ints3, Ints4, Ints5, Ints6, Ints6l, Ints7,
Ints8, Ints9, Intu, Invs, Ip6k1, Ip6k2, Ipcef1, Ipmk, Ipo11, Ipo13, Ipo4, Ipo5, Ipo7, Ipo8, Ipo9, Ipp, Ippk, Iqank1, Iqcb1, Iqcc, Iqce, Iqcg, Iqch, Iqck, Iqgap1,
Iqgap2, Iqgap3, Iqsec1, Iqsec2, Irag1, Irag2, Irak1, Irak1bp1, Irak2, Irak3, Irak4, Ireb2, Irf1, Irf2, Irf2bp1, Irf2bp2, Irf2bpl, Irf3, Irf4, Irf5, Irf6, Irf7, Irf8, Irf9, Irgm1,
Irgm2, Irgq, Irs1, Irs2, Isca1, Isca2, Iscu, Isg15, Isg20, Isg20l2, Isl2, Islr2, Ism1, Ism2, Isoc1, Isoc2a, Isoc2b, Ist1, Isy1, Isyna1, Itch, Itfg1, Itfg2, Itga2b, Itga3,
Itga4, Itga5, Itga6, Itga8, Itga9, Itgal, Itgav, Itgb1, Itgb1bp1, Itgb2, Itgb3, Itgb3bp, Itgb4, Itgb5, Itgb7, Itih5, Itk, Itm2a, Itm2b, Itm2c, Itpa, Itpk1, Itpka, Itpkb, Itpkc,
Itpr1, Itpr2, Itpr3, Itprid2, Itprip, Itpripl1, Itpripl2, Itsn1, Itsn2, Ivd, Ivns1abp, Iws1, Izumo1, Izumo1r, Izumo4, Jade1, Jade2, Jade3, Jag1, Jag2, Jagn1, Jak1, Jak2, Jak3, Jakmip1,
Jam2, Jaml, Jarid2, Jazf1, Jcad, Jdp2, Jkamp, Jmjd1c, Jmjd4, Jmjd6, Jmjd7, Jmjd8, Jmy, Josd1, Josd2, Jpt1, Jpt2, Jrk, Jrkl, Jtb, Jun, Junb, Jup, Kalrn, Kank2,
Kank3, Kansl1, Kansl1l, Kansl2, Kansl3, Kantr, Kars1, Kash5, Kat14, Kat2a, Kat2b, Kat5, Kat6a, Kat6b, Kat7, Kat8, Katna1, Katnal1, Katnal2, Katnb1, Katnbl1, Katnip, Kazald1, Kazn, Kbtbd11,
Kbtbd12, Kbtbd2, Kbtbd3, Kbtbd4, Kbtbd6, Kbtbd7, Kbtbd8, Kcmf1, Kcna2, Kcna3, Kcna7, Kcnab2, Kcnab3, Kcnb1, Kcnc1, Kcne3, Kcng1, Kcng3, Kcnh1, Kcnh2, Kcnh3, Kcnh4, Kcnh6, Kcnh8, Kcnip2,
Kcnj10, Kcnj11, Kcnj16, Kcnj2, Kcnj4, Kcnj8, Kcnk13, Kcnk5, Kcnk6, Kcnmb4, Kcnn4, Kcnq5, Kcns2, Kcp, Kctd1, Kctd10, Kctd11, Kctd12, Kctd13, Kctd14, Kctd17, Kctd18, Kctd2, Kctd20, Kctd21,
Kctd3, Kctd5, Kctd6, Kctd7, Kctd9, Kdelr1, Kdelr2, Kdelr3, Kdg4, Kdm1a, Kdm1b, Kdm2b, Kdm3a, Kdm3b, Kdm4a, Kdm4b, Kdm4c, Kdm4d, Kdm5a, Kdm5b, Kdm5c, Kdm5d, Kdm6a, Kdm7a, Kdm8,
Kdr, Kdsr, Keap1, Khdc4, Khdrbs1, Khdrbs3, Khk, Khnyn, Khsrp, Kiaa0100, Kiaa0895, Kiaa1522, Kidins220, Kif11, Kif13a, Kif13b, Kif14, Kif15, Kif16b, Kif17, Kif18a, Kif18b, Kif19a, Kif1b, Kif1c,
Kif20a, Kif20b, Kif21b, Kif22, Kif23, Kif24, Kif26a, Kif26b, Kif2a, Kif2c, Kif3a, Kif3b, Kif3c, Kif4, Kif5a, Kif5b, Kif5c, Kif7, Kif9, Kifap3, Kifbp, Kifc1, Kifc2, Kifc3, Kifc5b,
Kin, Kiss1r, Kit, Kitl, Kiz, Klc1, Klc2, Klc3, Klc4, Klf10, Klf11, Klf13, Klf16, Klf2, Klf3, Klf4, Klf5, Klf7, Klf8, Klf9, Klhdc1, Klhdc10, Klhdc2, Klhdc3, Klhdc4,
Klhdc8b, Klhdc9, Klhl10, Klhl11, Klhl12, Klhl14, Klhl15, Klhl17, Klhl18, Klhl2, Klhl20, Klhl21, Klhl22, Klhl23, Klhl25, Klhl26, Klhl28, Klhl3, Klhl32, Klhl35, Klhl36, Klhl4, Klhl42, Klhl6, Klhl7,
Klhl9, Klrb1c, Klrd1, Klrg2, Kmo, Kmt2a, Kmt2b, Kmt2d, Kmt2e, Kmt5a, Kmt5b, Kmt5c, Knl1, Knop1, Knstrn, Kntc1, Kpna1, Kpna2, Kpna3, Kpna4, Kpna6, Kpna7, Kpnb1, Kptn, Krabd3,
Kras, Krcc1, Kremen1, Kri1, Krit1, Krr1, Krt18, Krt39, Krtap19-4, Krtap19-9b, Krtap4-1, Krtcap2, Krtcap3, Ksr1, Ksr2, Kti12, Ktn1, Kxd1, Ky, Kyat1, Kyat3, Kynu, L1cam, L2hgdh, L3hypdh,
L3mbtl2, L3mbtl3, Lacc1, Lactb2, Lad1, Lag3, Lage3, Lair1, Lama4, Lamb2, Lamb3, Lamc1, Lamc2, Lamp1, Lamp2, Lamtor1, Lamtor2, Lamtor3, Lamtor4, Lamtor5, Lancl1, Lancl2, Lap3, Laptm4a, Laptm4b,
Laptm5, Large1, Large2, Larp1, Larp1b, Larp4, Larp4b, Larp7, Lars1, Lars2, Las1l, Lasp1, Lat, Lat2, Lats1, Lats2, Lax1, Layn, Lbh, Lbhd1, Lbp, Lbr, Lca5, Lca5l, Lck,
Lclat1, Lcmt2, Lcn2, Lcn6, Lcor, Lcorl, Lcp1, Lcp2, Ldaf1, Ldah, Ldb1, Ldha, Ldhb, Ldhd, Ldlr, Ldlrad3, Ldlrad4, Ldlrap1, Lef1, Lefty1, Lekr1, Lemd1, Lemd2, Lemd3, Leng1,
Leng8, Leng9, Leo1, Leprot, Leprotl1, Letm1, Letm2, Letmd1, Lfng, Lgals1, Lgals3, Lgals3bp, Lgals8, Lgals9, Lgalsl, Lgi4, Lgr4, Lgr5, Lgr6, Lhfpl1, Lhfpl2, Lhfpl4, Lhfpl5, Lhfpl6, Lhfpl7,
Lhpp, Lhx2, Lhx9, Lias, Liat1, Lif, Lifr, Lig1, Lig3, Lig4, Lima1, Limd1, Limd2, Lime1, Limk1, Limk2, Lims1, Lin37, Lin52, Lin54, Lin7b, Lin7c, Lin9, Lingo1, Lins1,
Lipa, Lipe, Lipg, Liph, Lipo3, Lipt1, Lipt2, Litaf, Lix1l, Lkaaear1, Llgl1, Llgl2, Llph, Lman1, Lman2, Lman2l, Lmbr1, Lmbr1l, Lmbrd1, Lmbrd2, Lmf1, Lmf2, Lmln, Lmna, Lmnb1,
Lmnb2, Lmo1, Lmo2, Lmo4, Lmo7, Lmtk2, Lmtk3, Lnpep, Lnpk, Lnx2, Lonp1, Lonp2, Lonrf1, Lonrf3, Loxl3, Lpar1, Lpar2, Lpar4, Lpar5, Lpcat1, Lpcat2, Lpcat3, Lpcat4, Lpgat1, Lpin1,
Lpin2, Lpin3, Lpp, Lpxn, Lratd2, Lrba, Lrch1, Lrch3, Lrch4, Lrfn1, Lrfn2, Lrfn4, Lrguk, Lrif1, Lrig1, Lrig2, Lrmda, Lrp1, Lrp10, Lrp11, Lrp12, Lrp2bp, Lrp5, Lrp6, Lrp8,
Lrpap1, Lrpprc, Lrr1, Lrrc1, Lrrc10b, Lrrc14, Lrrc15, Lrrc20, Lrrc23, Lrrc24, Lrrc27, Lrrc28, Lrrc3c, Lrrc4, Lrrc40, Lrrc41, Lrrc42, Lrrc45, Lrrc46, Lrrc47, Lrrc49, Lrrc51, Lrrc56, Lrrc57, Lrrc58,
Lrrc59, Lrrc61, Lrrc63, Lrrc66, Lrrc71, Lrrc73, Lrrc75a, Lrrc8a, Lrrc8b, Lrrc8c, Lrrc8d, Lrrc9, Lrrcc1, Lrrfip1, Lrrfip2, Lrriq3, Lrrk1, Lrrk2, Lrrn3, Lrrtm2, Lrsam1, Lrtm1, Lrtm2, Lrwd1, Lsg1,
Lsm1, Lsm10, Lsm11, Lsm12, Lsm14a, Lsm14b, Lsm2, Lsm3, Lsm4, Lsm5, Lsm6, Lsm7, Lsm8, Lsmem1, Lsp1, Lsr, Lss, Lst1, Lta, Lta4h, Ltb, Ltb4r1, Ltbp1, Ltbp2, Ltbp4,
Ltbr, Ltf, Ltk, Ltn1, LTO1, Ltv1, Luc7l, Luc7l2, Luc7l3, Lurap1, Luzp1, Lxn, Ly6c2, Ly6d, Ly6e, Ly6g5b, Ly6g6c, Ly6g6d, Ly6k, Ly6m, Ly75, Ly86, Ly9, Ly96, Lyar,
Lyl1, Lyn, Lypd1, Lypd6b, Lypla1, Lypla2, Lyrm1, Lyrm2, Lyrm4, Lyrm7, Lyrm9, Lyset, Lysmd1, Lysmd2, Lysmd3, Lysmd4, Lyst, Lyzl4, Lzic, Lztfl1, Lztr1, Lzts1, Lzts2, Lzts3, M1ap,
M6pr, Mab21l2, Macf1, Macir, Maco1, Macrod1, Macrod2, Macroh2a1, Mad1l1, Mad2l1, Mad2l1bp, Mad2l2, Madcam1, Madd, Maea, Maf, Maf1, Mafa, Mafb, Maff, Mafg, Mafk, Mageb3, Maged1, Maged2,
Magee1, Magee2, Mageh1, Magi1, Magi2, Magi3, Magoh, Magohb, Magt1, Maip1, Mak16, Malsu1, Malt1, Mamdc4, Maml1, Maml3, Mamstr, Man1a, Man1a2, Man1b1, Man1c1, Man2a1, Man2a2, Man2b1, Man2b2,
Man2c1, Manbal, Manea, Maneal, Manf, Mansc1, Mansc4, Maoa, Map1a, Map1lc3a, Map1lc3b, Map1s, Map2, Map2k1, Map2k2, Map2k3, Map2k4, Map2k5, Map2k6, Map2k7, Map3k1, Map3k10, Map3k11, Map3k12, Map3k14,
Map3k15, Map3k2, Map3k20, Map3k3, Map3k4, Map3k5, Map3k6, Map3k7, Map3k8, Map3k9, Map4, Map4k1, Map4k2, Map4k3, Map4k4, Map4k5, Map6d1, Map7, Map7d1, Map7d2, Map9, Mapda, Mapk1, Mapk11, Mapk14,
Mapk1ip1, Mapk1ip1l, Mapk3, Mapk4, Mapk6, Mapk7, Mapk8, Mapk8ip3, Mapk9, Mapkap1, Mapkapk2, Mapkapk3, Mapkapk5, Mapkbp1, Mapre1, Mapre2, Mapre3, Mapt, Marchf1, Marchf2, Marchf3, Marchf5, Marchf6, Marchf7, Marchf8,
Marchf9, Marcks, Marcksl1, Marf1, Mark2, Mark3, Mark4, Mars1, Mars2, Marveld1, Marveld2, Maskbp3, Mast1, Mast2, Mast3, Mast4, Mastl, Mat2a, Mat2b, Matcap1, Matk, Matn2, Matr3, Mau2, Mavs,
Max, Mbd2, Mbd3, Mbd4, Mbd5, Mbd6, Mbip, Mblac1, Mblac2, Mbnl1, Mbnl3, Mboat1, Mboat2, Mboat7, Mbp, Mbtd1, Mbtps1, Mbtps2, Mc1r, Mc5r, Mcam, Mcat, Mcc, Mccc1, Mccc2,
Mcee, Mcf2l, Mcfd2, Mcidas, Mcl1, Mcm10, Mcm2, Mcm3, Mcm3ap, Mcm4, Mcm6, Mcm7, Mcm8, Mcm9, Mcmbp, Mcoln1, Mcoln2, Mcoln3, Mcph1, Mcrip1, Mcrip2, Mcrs1, Mctp1, Mctp2, Mcts1,
Mcu, Mcub, Mcur1, Mdc1, Mdfi, Mdfic, Mdga1, Mdh1, Mdh1b, Mdh2, Mdm2, Mdm4, Mdn1, Mdp1, Me2, Me3, Mea1, Meaf6, Meak7, Mecom, Mecr, Med1, Med10, Med11, Med12,
Med12l, Med13, Med13l, Med14, Med15, Med16, Med17, Med18, Med19, Med20, Med21, Med22, Med24, Med25, Med26, Med27, Med28, Med29, Med30, Med31, Med4, Med6, Med7, Med8, Med9,
Mef2a, Mef2c, Mef2d, Megf10, Megf6, Megf8, Megf9, Mei1, Mei4, Meig1, Meiob, Meis1, Meis2, Meis3, Melk, Meltf, Memo1, Men1, Mepce, Mertk, Mesd, Mest, Metap1, Metap1d, Metap2,
Metrn, Metrnl, Mettl1, Mettl13, Mettl14, Mettl15, Mettl16, Mettl17, Mettl18, Mettl2, Mettl21a, Mettl23, Mettl25, Mettl25b, Mettl26, Mettl27, Mettl28, Mettl3, Mettl4, Mettl5, Mettl6, Mettl8, Mettl9, Mex3a, Mex3b,
Mex3c, Mex3d, Mfap1a, Mfap1b, Mfap3, Mfap3l, Mff, Mfge8, Mfhas1, Mfn1, Mfn2, Mfng, Mfsd1, Mfsd11, Mfsd12, Mfsd2a, Mfsd2b, Mfsd6, Mfsd8, Mga, Mgarp, Mgat1, Mgat2, Mgat3, Mgat4a,
Mgat4b, Mgat4e, Mgat5, Mgat5b, Mgll, Mgme1, Mgmt, Mgrn1, Mgst1, Mgst2, Mgst3, Mia2, Mia3, Mib1, Mib2, Mical1, Mical2, Mical3, Micall1, Micall2, Micos10, Micos13, Micu1, Mid1, Mid1ip1,
Mideas, Midn, Mief1, Mief2, Mien1, Mier1, Mier2, Mier3, Mif, Mif4gd, Miga1, Miga2, Miip, Milr1, Mims1, Mims2, Mindy1, Mindy2, Mindy3, Mindy4, Mink1, Minpp1, Mios, Mipep, Mipol1,
Mis12, Mis18a, Mis18bp1, Misp3, Mitd1, Mitf, Mix23, Mixl1, Mki67, Mkks, Mkln1, Mknk1, Mknk2, Mkrn1, Mkrn2, Mkrn3, Mks1, Mlec, Mlf2, Mlh1, Mlh3, Mlkl, Mllt1, Mllt10, Mllt11,
Mllt3, Mllt6, Mlst8, Mlx, Mlxip, Mlxipl, Mlycd, Mmaa, Mmab, Mmachc, Mmadhc, Mmd, Mmgt1, Mmgt2, Mmp11, Mmp14, Mmp17, Mmp28, Mmp9, Mms19, Mms22l, Mmut, Mn1, Mnat1, Mnd1,
Mndal, Mnmip1, Mns1, Mnt, Moap1, Mob1a, Mob1b, Mob2, Mob3a, Mob3b, Mob3c, Mob4, Mocos, Mocs1, Mocs2, Mocs3, Mogat1, Mogs, Mok, Mon1a, Mon1b, Mon2, Morc2a, Morc3, Morf4l1
